# Nucleosome assembly protein 1 like family (NAP1L)

Organism: Homo sapiens
Source: HGNC gene groups

References: PMID:20002496, PMID:21333655, PMID:23031499.

Members (6):
- NAP1L6P (nucleosome assembly protein 1 like 6, pseudogene)
- NAP1L4 (nucleosome assembly protein 1 like 4)
- NAP1L3 (nucleosome assembly protein 1 like 3)
- NAP1L1 (nucleosome assembly protein 1 like 1)
- NAP1L2 (nucleosome assembly protein 1 like 2)
- NAP1L5 (nucleosome assembly protein 1 like 5)

Identifier: HGNC group 2304
Parent terms: subgroup of Nucleosome assembly protein superfamily
